Organism: Rattus norvegicus
Source: Rat Genome Database disease ontology annotations
Evidence codes: IDA direct assay; IEP expression pattern; IMP mutant phenotype; ISO sequence orthology

Genes annotated directly (22):
- Ahr (aryl hydrocarbon receptor): treatment, IMP PMID:33836606
- Cyp1a1 (cytochrome P450, family 1, subfamily a, polypeptide 1): IEP PMID:33836606
- Egfr (epidermal growth factor receptor): treatment, IMP PMID:31264901
- Egln1 (egl-9 family hypoxia-inducible factor 1): IEP PMID:16761101
- Egln3 (egl-9 family hypoxia-inducible factor 3): IEP PMID:16761101
- G6pd (glucose-6-phosphate dehydrogenase): treatment, IMP PMID:25063801
- Got1 (glutamic-oxaloacetic transaminase 1): IEP PMID:19823174
- Got2 (glutamic-oxaloacetic transaminase 2): IEP PMID:19823174
- Hpgd (15-hydroxyprostaglandin dehydrogenase): IEP PMID:24657469
- Hsp90aa1 (heat shock protein 90 alpha family class A member 1): treatment, IEP PMID:38909785
- Il6 (interleukin 6): ameliorates, IMP PMID:38602915
- Il6<em1Yona>: ameliorates, IMP PMID:38602915
- Mfn2 (mitofusin 2): IEP PMID:26485208
- Nog (noggin): IEP PMID:25740156
- Nos3 (nitric oxide synthase 3): IEP PMID:9950873
- Pcna (proliferating cell nuclear antigen): IEP PMID:26485208
- Ptgis (prostaglandin I2 synthase): treatment, IEP PMID:12062720
- Ptprd (protein tyrosine phosphatase, receptor type, D): IEP PMID:35848503
- Slc39a12 (solute carrier family 39 member 12): IMP PMID:26258299 | severity, IMP PMID:26258299
- Slc39a12<em77Tja>: IMP PMID:26258299 | severity, IMP PMID:26258299
- Sox17 (SRY-box transcription factor 17): ISO PMID:36919784 | exacerbates, ISO PMID:36205124; ISO PMID:36913491; ISO PMID:37066790
- Stat3 (signal transducer and activator of transcription 3): IDA PMID:38602915

Disease: Pulmonary Hypertension, Hypoxia-Induced
Increased vascular resistance in the pulmonary circulation, secondary to hypoxia.
Identifier: DOID:9006166
Parent terms: is a pulmonary hypertension
